nalmefene
Homo sapiens, DSigDB

Evidence: approved drug, ChEMBL activity

Targets (1):
- OPRK1 (opioid receptor kappa 1): IC50 779.0 nM; IC50 500.0 nM
